# Redoxal

Organism: Homo sapiens
Source: Probes & Drugs

Targets (11):
- APAF1 (apoptotic peptidase activating factor 1): biochemical pActivity 4.57
- APBA1 (amyloid beta precursor protein binding family A member 1): biochemical pActivity 4.82
- CACNA1B (calcium voltage-gated channel subunit alpha1 B): biochemical pActivity 4.82
- CASP6 (caspase 6): biochemical pActivity 5.34
- CASP8 (caspase 8): biochemical pActivity 4.32
- FBXO3 (F-box protein 3): biochemical pActivity 4.45
- FFP: biochemical pActivity 4.3
- KDM4E (lysine demethylase 4E): biochemical pActivity 4.4
- MCL1 (MCL1 apoptosis regulator, BCL2 family member): biochemical pActivity 5.82
- RECQL (RecQ like helicase): biochemical pActivity 4.4
- TGR: biochemical pActivity 4.35
